Organism: Mus musculus
Source: miEAA, miRTarBase mature

microRNAs (3):
- mmu-miR-301b-3p
- mmu-miR-425-5p
- mmu-miR-15a-5p

microRNA set: Dynll2
